Organism: Homo sapiens
Source: Harmonizome dataset Tabula Sapiens Gene-Cell Associations
Set type: cell type
Association: gene-cell type associations by differential expression of gene across cell types
Measurement: gene expression by RNA-seq

Genes (100):
WNT7A, FOXB1, EN2, IL17C, STX18, ALPP, NPAS3, MSX1, OVGP1, DLX6, DLX5, RXFP1, LIMS3, LGR5, CCNA1, SEMA3B, IDO1, IFI27, CENPW, FAM240B, OR2AT4, ASRGL1, NLRP2, PAEP, TK1,
PRR15, GPRIN1, LIF, MMP26, CCDC146, ASF1B, PORCN, CCNB1, EMID1, MMP7, IL23A, UBE2C, RDM1, ATP8B3, FOXN4, CHTF18, CDC20B, FRRS1L, ISG15, HES6, CEP55, AURKB, SPC24, ZNF592, SKA3,
RIBC2, FANCI, EYA2, RIMKLB, KIF24, TFPI2, CDK1, CENPU, GPR83, NEK2, RAD51, TMEM101, CDC20, PLK4, MND1, PODXL2, HMMR, MCM7, PRAME, CENPA, POC1A, ZWINT, CDKN3, MELK, IHH,
POU5F1B, ECT2, PKMYT1, TROAP, BIRC5, UHRF1, GTSE1, CCNB2, RNASET2, CCNO, SPC25, CDCA3, CDC45, SLC47A1, FOXM1, FOXJ1, KIF23, STIL, REC8, CENPM, CENPF, CKS2, CENPN, NUF2, LAMC2

Gene list: Uterus-epithelial cell
epithelial cell from uterus associated with CL_0000066 (Tabula Sapiens)
